Organism: Homo sapiens
Source: ChEA3 tissue library, fibroblast
Content: genes co-expressed with the factor in samples of this tissue

Co-expressed genes (300):
RP11-307I2.1, RP11-65E22.2, CHTOP, RP11-288C17.3, RP11-124L9.2, RP11-403D15.1, MORF4L1P6, SSX4, SSX4B, BECN2, RP3-348I23.3, SNRPCP16, KNOP1P2, ZNF602P, AFG2B, RP11-95J11.1, GPATCH4, RP11-707M1.1, RP11-552F3.12, RP11-603J24.9, HMGB1P20, AC104306.1, YOD1, NIF3L1, RP11-90H3.2,
BTBD18, ZNF649, ILF2, CH17-64J14.6, RP11-700P18.2, G2E3, RP11-330M2.4, CTD-2560C21.1, CAMK1G, HBS1L, NIP7P2, MAT2A, RP11-115N12.1, CFAP54, MARCHF1, BBOX1, UBE2G1, RPP21, KRTAP5-10, ATG3, LILRA4, RP11-172F4.2, PSMD6, DDX3P2, SEC61A2,
ATP6V0E1P2, RFXAP, SRSF7, AK6, TRA2B, VMP1, PPIAP29, MICD, NUP210L, CTB-88F18.4, RP13-313G19.2, RPL5P5, CKS1BP3, RAN, RP11-950K24.2, RPL7P11, FOXP3, LL22NC03-22A12.9, WDR75, RP11-973N13.5, DDX5, RP11-46I8.1, RP11-504P24.3, OFD1P6Y, PSMC5,
RP1-288M22.1, ERVFRD-1, RP11-451H23.1, ZNF44, SFPQP1, RP11-336F14.1, GPS2, CTD-2235C13.1, RP11-795H16.2, ROS1, ZNF589, RP11-574K11.27, HSPA8P15, SEPTIN14P12, RP11-85L21.5, ZNF207, ZNF839, UBR7, R3HCC1L, SRSF10, TTF2, RP5-882O7.1, TSC22D1, FAM217A, UTP15,
UBOX5, AC002543.2, RP11-392A14.9, GPR3, TNRC6C, DUSP12, AC091813.2, RP11-175I17.6, RP3-468K18.6, ORC4, RP11-1079J22.1, TMPPE, SLC2A3P4, ZNF134, GTF2H2, CTC-448F2.6, RP11-425L10.1, RP11-15H20.8, EPB41L4A, DDX18, TMEM156, CTD-2315A10.2, MAGOH, SSBP1, ZC3H14,
SNRPGP3, CENPW, AC073072.6, CCDC150P1, ATP5IF1, AC008264.4, PIGU, CYP4Z2P, ZNF488, FGFR1OP2, SLC25A20P1, TADA1, RP11-491H9.4, RPS19P3, FBXO40, ZNF420, CTB-47B11.1, CLCN2, TOMM40, RP11-635N19.2, RP11-589M4.2, ZC3H10, RP11-60E8.4, AC002984.2, ZKSCAN2,
CCNJL, FUBP1, TMEM236, PHLDA1, SRSF2, IFRD1, TRGV3, CYP26C1, TSSK2, RP11-365O16.1, RP11-331N16.1, SRSF3, HNRNPH1, PPP2R1B, RP11-23F23.3, INTU, KPNA2, ZKSCAN8, KRT18P26, PUS7, UFD1, RP4-612C19.2, FAM194C, PTMA, CLK1,
PI4KAP2, SNX15, DCPS, LSM5, POC1B, DBF4B, DENND2C, MRPL58, HSPE1, TTC5, EPHX4, CLN5, STMN1, PIK3C3, PDE4B, CSTF3, HMGB1P5, GALNT7, DHX35, SEPTIN7P2, ARMCX5, SSX2, JPT1, BORA, RDH14,
SLC25A39P1, SPDYE16, KRT8P3, TIGD1, ZNF451, SLC2A11, TANC2, GSTM5, PRSS54, PMM2, WBP11P1, POT1, CYCSP1, NDFIP1P1, RP1-168P16.3, CUTC, COP1, RP11-486G15.1, CARD17P, POLR2G, CCNB2, ENOPH1, ADAMTSL3, WDFY2, NRF1,
GOLGA6L9, TRGV5P, LL0XNC01-116E7.1, HNRNPDL, POM121L6P, AC109631.1, RP11-272L13.2, CEP95, RP11-564A8.8, MTRNR2L8, RP11-240E2.2, ZNF253, ATP6V0E1P3, MEGF11, RP11-146B14.1, C8orf88, KIAA1328, NAA25, RP11-55J15.2, TM4SF19-DYNLT2B, TMPOP2, FKBPL, DIABLO, B3GNT2P1, YTHDF2,
METTL23, CTD-2138O14.1, ARF6, RPL17P1, ZFC3H1, DYNLT1, LRRC70, BLZF2P, ZBTB39, ECD, ANP32BP2, PRB3, RP11-619A10.1, AL357140.1, PSMA4, HSFY1, RP4-620E11.4, GABRB1, RP11-437B10.1, TRIM6-TRIM34, ZNF80, DRC10, RPL36P18, HMGB1P11, AC100821.1,
CTC-559E9.6, ARMC3, RP11-18B3.3, GLA, H3-3B, AK3P5, NKTR, WRN, HNRNPC, ZNF37CP, HNRNPA1P14, H2AZ1, RP11-214J9.1, NLK, BCAS2P1, VIM2P, PPM1H, ZNF143, FDPSP7, JMJD6, MTCO3P11, PRDX3P1, SHLD3, UTP4, MED17

Transcription factor: ZSCAN9 (zinc finger and SCAN domain containing 9)
